Organism: Homo sapiens
Source: Enrichr library lncHUB lncRNA Co-Expression
Set type: genes whose expression correlates most with the named gene across public RNA-seq samples
Resource: https://amp.pharm.mssm.edu/lnchub/

Genes (100):
COL6A1, EXOC1L, GPC6, RXYLT1, FAP, GFPT2, ADAMTS5, ELN, OLFML3, KRR1, TCF21, HSPA12B, ADAMTS16, OR6Q1, PALM, MFAP5, ADAMTS2, SLC19A4P, RCN3, NKD2, SERPINH1, SH3PXD2B, S1PR2, COL5A3, FAM229B,
PLAC9, SLC60A2, SCARA5, METTL1, MFAP2, FBN1, OR10K2, CD300C, TMEM119, PLPP7, LPAR1, NAV3, C1QTNF2, GLIPR1L1, YEATS4, CAPS2, ZDHHC9, FAM186A, TWIST2, CYP27B1, SLC35E3, VEGFD, FEZF1, PCOLCE, KCNMB4,
LAMA4, P3H1, CERCAM, MMP2, DIRC1, FSTL1, CTDSP2, GRK5, COMP, ZDHHC17, CDK4, ATG101, RTL3, MRC2, RBP7, TSPAN31, OR7A17, LLPH, TAFA2, CD248, CMTM3, HTRA3, MEDAG, GXYLT2, GLIPR1,
CCT2, CNOT2, COL5A1, ABL1, DCN, LARP6, FGF16, HIC1, COL3A1, CILP, FRS2, ZNF705A, CNBD1, RAB3IL1, BMP1, EFCC1, MYRFL, ITGA5, HOXC12, ACVRL1, PLPPR4, SGCG, SPARC, EEF1AKMT3, LUM

Set: LINC02464
